# MIGLITOL

Organism: Homo sapiens
Source: DSigDB
Evidence: approved drug, PubChem bioassay activity

Targets (4):
- APLNR (apelin receptor)
- GAA (alpha glucosidase): IC50 0.35 uM; IC50 1.0 uM; Potency 2.2387 uM; Potency 3.5481 uM
- MGAM (maltase-glucoamylase): Ki 1.0 uM
- MRGPRX1 (MAS related GPR family member X1)
